Set: LINC01090
Species: Homo sapiens
Database: Enrichr library lncHUB lncRNA Co-Expression
Set type: genes whose expression correlates most with the named gene across public RNA-seq samples
Resource: https://amp.pharm.mssm.edu/lnchub/

Genes (100):
AEN ARID3B ARK2N BRWD3 C13orf42 C14orf39 C19orf85 CCDC77 CDC25A CEBPZ CECR2 CLEC4D CRIPTO CSNK1A1L DCAF4 DDX47 DLGAP5 DND1 DNMT3B DNMT3L DPPA2 DPPA3 DPPA4 DPPA5 ERCC6L
FKBP4 FRAT2 GDF3 HELLS HESX1 HNRNPCL1 HNRNPCL2 HOXB1 HUS1 HYAL4 IGF2BP1 JARID2 KHDC3L KLHL18 KLRG2 KPNB1 L1TD1 LIN28A LIN28B M6PR MRS2 MSH2 MSH6 MYBL2 NANOG
NANOGP8 NLRP2 NLRP7 NODAL NSMAF ORC1 PGM2 PHC1 POU5F1 POU5F1B PRDM14 PRIM1 RAD51 RFWD3 RPEL1 SALL4 SETSIP SHPK SLC2A14 SLC2A3 SLC7A3 SOX15 TBC1D23 TEAD4 TENT5B
TET1 TLE7 TRIM60 TRIM71 TRIML2 UBE2L5 UPP1 USP28 UTF1 UTP6 VENTX VRTN WDHD1 ZFP42 ZIC3 ZNF492 ZNF534 ZNF676 ZNF716 ZNF723 ZNF728 ZNF729 ZNF99 ZSCAN10 ZYG11A
